# THO complex part of transcription export complex

Organism: Danio rerio
Source: Gene Ontology annotations
Aspect: cellular component
Evidence codes: IBA biological aspect of ancestor; IEA electronic annotation

The THO complex when it is part of the TREX (TRanscription EXport) complex that is involved in coupling transcription to export of mRNAs to the cytoplasm. In S. cerevisiae, it is composed of four subunits: Hpr1, Tho2, Thp1, and Mft1, while the human complex is composed of 7 subunits.

Genes annotated directly (4):
- thoc2 (THO complex 2): part of, IBA
- thoc7 (THO complex 7): part of, IEA; IBA
- thoc5 (THO complex 5): part of, IBA
- thoc1 (THO complex 1): part of, IBA

Identifier: GO:0000445
Synonyms: THO complex part of TREX complex
Parent terms: is a THO complex; part of transcription export complex
